endothelin receptor signaling pathway
Gallus gallus, Gene Ontology annotations

A G protein-coupled receptor signaling pathway initiated by endothelin binding to its receptor on the surface of a target cell, and ending with the regulation of a downstream cellular process, e.g. transcription.

Identifier: GO:0086100
Parent terms: is a G protein-coupled receptor signaling pathway
Aspect: biological process
Evidence codes: IBA biological aspect of ancestor; IEA electronic annotation

Genes annotated directly (3):
- BCAR3 (BCAR3 adaptor protein, NSP family member): involved in, IBA; IEA
- EDNRB (endothelin receptor type B): involved in, IBA; IEA
- EDNRB2 (endothelin receptor B subtype 2): involved in, IBA

Genes annotated directly: involved in, IEA (5):
BCAR1 CDC42 EDN2 EDNRA PTK2B
